# crabp2

Organism: Homo sapiens
Source: Harmonizome dataset GeneRIF Biological Term Annotations
Set type: biological term
Association: gene-biological term associations from literature-supported statements describing functions of genes
Measurement: association by literature curation

cellular retinoic acid binding protein 2. This gene encodes a member of the retinoic acid (RA, a form of vitamin A) binding protein family and lipocalin/cytosolic fatty-acid binding protein family. The protein is a cytosol-to-nuclear shuttling protein, which facilitates RA binding to its cognate receptor complex and transfer to the nucleus. It is involved in the retinoid signaling pathway, and is associated with increased circulating low-density lipoprotein cholesterol. Alternatively spliced transcript variants encoding the same protein have been found for this gene.[provided by RefSeq, Dec 2010] (NCBI Entrez Gene Database, 1382)

Genes (10):
RDH10, PPARG, MYOD1, ALDH1A2, CRABP1, RBP1, CRABP2, MX1, ELAVL1, CBX3
